Organism: Homo sapiens
Source: Enrichr library Rummagene signatures
Set type: gene sets mined from supplementary tables of open-access papers
Resource: https://rummagene.com/

Labelled up (450):
ARHGEF28, TMX1, NCKAP5L, CLIP2, CLCN6, IRF1, CFLAR, RGS2, MNX1, ARHGEF38, SPOPL, PRPF38B, ACOD1, PPARD, TNFRSF10B, XKR6, ARAP2, JMJD1C, MBP, AEN, CD44, PLEKHG1, RSRC2, ALPK1, TMEM151B,
IL18, UBE2W, PTAFR, DUSP1, GAB2, HSPB9, MAFF, SAMD9L, GIPC2, SLC22A23, CCN1, NR1H4, CYP3A5, CMPK2, OVCH2, MAP1B, TNFRSF8, PFKFB3, LAMA3, CREM, GP1BB, HECTD2, MOB3C, RAB38, HCN1,
SH2D3C, TMPRSS13, IL11, RASGEF1B, RTTN, UMODL1, TNIP3, CD226, H3C15, DAPK2, IL1R2, PDE4C, KMT2E, TNFRSF1B, FZD4, PRDM1, FGF14, AWAT1, SH3BP5, KLHL24, MEF2A, KLF4, SCG2, PARP12, SLC13A1,
ETS2, TCF15, MESP1, MAP3K5, PLA2G4F, SLC9A5, EXOC3L1, TGIF1, BCAN, ZBTB42, SLC13A3, DDIT3, RETREG1, LEKR1, CDH17, BMP2, PML, ZNF831, RGS9, EPS8L2, LPAR3, GPR137C, SLC25A47, ADAMTSL2, CD38,
EPSTI1, ZBTB2, SFPQ, FILIP1, AOC3, ADAMTS15, YPEL1, PPP2R2C, IFITM3, NEDD9, PDE4B, FAM124B, RGS4, CRYGN, CD83, H3C13, ZNFX1, GPHB5, TMEM198, SVOPL, RIPK2, LY6E, LACC1, BHLHE23, MCTP2,
NFAM1, OSER1, PASD1, EGR3, NFKBIZ, TRIM42, FOXJ1, RNF213, INHBB, EPC1, NDEL1, FAM110A, SULT6B1, H2AJ, CPA6, SLC5A7, IQCB1, ADAD1, TNFRSF10A, HARBI1, STEAP4, LIF, OASL, ANKRD29, SLC25A36,
MPEG1, ZFAND5, H3C14, HBEGF, FKBP7, FAM193A, ITGB6, FBXO48, RNF223, HAS2, STOX1, COPRS, TNNT3, IQUB, NEUROD1, FBXO6, TET2, RND3, MX2, GPATCH3, RUBCNL, PER2, RBM5, PRR15, NECAB2,
CCDC57, GEM, PLK2, RNF24, CD247, TRAF3, MMD2, TAF1D, RASD1, SLC25A25, CLK4, SYT4, PEX11B, OCSTAMP, CHDH, HBP1, BEND6, USP18, SLC19A3, MCL1, TRAF2, ELL, THBS1, CHRDL2, HSPA5,
NOL12, CCL4L1, TMC1, TNIP2, PXYLP1, EGR1, VWDE, TMEM52, ST6GALNAC1, TNFAIP2, RGS1, LEMD3, CMTR1, PIK3R3, DNAAF11, COLEC11, OGA, GNA13, PIM3, LONRF1, PARP6, ZNF800, GSDME, COL27A1, TASL,
HTR2C, SMOX, TRIM25, DHRS7, TRIB1, GLIS1, CDC42EP4, NR4A3, ARID5A, ARL4A, TRIM24, IFITM2, TNNC1, TNFRSF10D, NR4A1, PCF11, GOLGA4, SLC27A2, PDK4, CMBL, FBXO32, IFNAR1, FNIP1, SLC3A1, TNFRSF13C,
MFNG, KCNQ1, EPHX4, PTGER4, SOX2, COL25A1, CDKN1C, DIP2A, RHOB, IRF7, SGK1, INPP1, EFCAB5, LIMK1, RBM17, SDC1, NR4A2, NFKBIA, SPRY1, CFAP263, RELT, CHRM4, RLF, CLCF1, RASGRP1,
EPHA5, ADAMTS2, ADRA2A, MTMR4, LAT2, DUSP8, CCL4L2, IL12B, KRT7, TMC3, EEIG2, PPP1R15B, ID4, DUSP16, DRC10, SLC49A3, TFEC, INHBA, IL1B, PANX1, CHD7, SLA, CCNL2, TAGLN3, NOCT,
FASLG, CITED4, SOCS3, GAB4, RASSF6, KALRN, DGKH, LRR1, PLK3, MYLK3, LRRC38, CSF3, MAP10, PMAIP1, TIFA, DIXDC1, FBXO15, TNFRSF10C, B3GNT4, PTBP2, SMCHD1, NFIL3, SAMSN1, TJP2, PPP1R13B,
PHETA1, DDX60, ITGB3, KLF11, H2BC13, LTBP1, HRH3, PTGS2, SLC39A8, APOA5, PRKD3, LDLRAD1, MAFA, VAMP2, SH3BP2, PLEKHH3, CEBPD, STX3, STK40, DYRK2, ZPLD1, CREBRF, ROPN1L, PRKG2, IL10,
CLK1, CCNL1, DSP, SH2B2, PHLDA1, MAPK10, EIF2AK2, IL10RA, MX1, DHRS3, CASP8, NR1D1, SPIC, TRANK1, RRH, FNIP2, ABTB2, CCL20, BDKRB2, TRAF1, VAV3, NFKB1, CHKA, MAML1, IFIH1,
FAM78B, SIK1, SERPINF2, GOLPH3L, PWWP2B, HTR2A, MAP3K19, BDKRB1, HSPA2, DRAXIN, USP41P, TRIM7, DNAJB5, OTUD1, CDHR3, FOS, THSD7A, CDKN1A, KLF2, ADAMTS17, SLC35E4, ATP10B, TRAFD1, SAXO1, TRIM66,
BTG2, CABP2, KDM7A, GLIPR2, RASGEF1A, MGAT4D, CEP85L, PCDH8, CPNE8, PDZD2, CCL4, SNX10, SHTN1, SCHIP1, ATF3, PRMT7, CSRNP1, PRLHR, SLC38A7, ADAMTS8, IER5, TSPAN13, DENND4A, EVA1B, KLF6,
DUSP5, GLI2, JUN, ASAH2, BIRC2, PPP1R12A, FRMD4B, TNFAIP3, PAQR7, CREB5, YJU2B, POF1B, RHOU, GRIP1, CCL1, SCG5, SULF1, CSF1, GBE1, CAPSL, IL17C, NYX, PARD6A, MYLIP, MICAL1

Set: PMC10194374-mmc3.xlsx-up NA Vs Control-Unnamed 1
Study: PMC10194374
